schizophrenia 9
Homo sapiens, Rat Genome Database disease ontology annotations

A schizophrenia that has material basis in a mutation of the DISC1 gene on chromosome 1q42.2.

Identifier: DOID:0070085
Synonyms: schizophrenia 9 with or without an affective disorder; SCHIZOPHRENIA SUSCEPTIBILITY LOCUS, CHROMOSOME 1q42-RELATED; SCZD9
Parent terms: is a monogenic disease; is a schizophrenia
Evidence codes: IAGP association of genotype and phenotype

Genes annotated directly (1):
- DISC1 (DISC1 scaffold protein): susceptibility, IAGP from OMIM
